DOK2
Homo sapiens, miEAA, miRTarBase mature

microRNAs (5):
- hsa-miR-155-5p
- hsa-miR-193b-3p
- hsa-miR-365a-3p
- hsa-miR-365b-3p
- hsa-miR-4715-3p
